Organism: Mus musculus
Source: MSigDB 2026.2.Mm, GO cellular component

Members (103):
- Atg5lrt (ATP synthase, H+ transporting, mitochondrial F0 complex, subunit G, retrotransposed)
- Atp5f1a (ATP synthase F1 subunit alpha)
- Atp5f1b (ATP synthase F1 subunit beta)
- Atp5f1c (ATP synthase F1 subunit gamma)
- Atp5f1d (ATP synthase F1 subunit delta)
- Atp5f1e (ATP synthase F1 subunit epsilon)
- Atp5mc1 (ATP synthase membrane subunit c locus 1)
- Atp5mc2 (ATP synthase membrane subunit c locus 2)
- Atp5mc3 (ATP synthase membrane subunit c locus 3)
- Atp5me (ATP synthase membrane subunit e)
- Atp5mf (ATP synthase membrane subunit f)
- Atp5mg (ATP synthase membrane subunit g)
- Atp5mj (ATP synthase membrane subunit j)
- Atp5mk (ATP synthase membrane subunit k)
- Atp5pb (ATP synthase peripheral stalk-membrane subunit b)
- Atp5pd (ATP synthase peripheral stalk subunit d)
- Atp5pf (ATP synthase peripheral stalk subunit F6)
- Atp5po (ATP synthase peripheral stalk subunit OSCP)
- Cox4i1 (cytochrome c oxidase subunit 4I1)
- Cox4i2 (cytochrome c oxidase subunit 4I2)
- Cox5a (cytochrome c oxidase subunit 5A)
- Cox5b (cytochrome c oxidase subunit 5B)
- Cox6a1 (cytochrome c oxidase subunit 6A1)
- Cox6a2 (cytochrome c oxidase subunit 6A2)
- Cox6b1 (cytochrome c oxidase, subunit 6B1)
- Cox6b2 (cytochrome c oxidase subunit 6B2)
- Cox6c (cytochrome c oxidase subunit 6C)
- Cox7a1 (cytochrome c oxidase subunit 7A1)
- Cox7a2 (cytochrome c oxidase subunit 7A2)
- Cox7a2l (cytochrome c oxidase subunit 7A2 like)
- Cox7b (cytochrome c oxidase subunit 7B)
- Cox7b2 (cytochrome c oxidase subunit 7B2)
- Cox7c (cytochrome c oxidase subunit 7C)
- Cox8a (cytochrome c oxidase subunit 8A)
- Cox8b (cytochrome c oxidase subunit 8B)
- Cox8c (cytochrome c oxidase subunit 8C)
- Cyc1 (cytochrome c-1)
- mt-Atp6 (ATP synthase 6, mitochondrial)
- mt-Atp8 (ATP synthase 8, mitochondrial)
- mt-Co1 (cytochrome c oxidase I, mitochondrial)
- mt-Co2 (cytochrome c oxidase II, mitochondrial)
- mt-Co3 (cytochrome c oxidase III, mitochondrial)
- mt-Cytb (cytochrome b, mitochondrial)
- mt-Nd1 (NADH dehydrogenase 1, mitochondrial)
- mt-Nd2 (NADH dehydrogenase 2, mitochondrial)
- mt-Nd3 (NADH dehydrogenase 3, mitochondrial)
- mt-Nd4 (NADH dehydrogenase 4, mitochondrial)
- mt-Nd4l (NADH dehydrogenase 4L, mitochondrial)
- mt-Nd5 (NADH dehydrogenase 5, mitochondrial)
- mt-Nd6 (NADH dehydrogenase 6, mitochondrial)
- Ndufa1 (NADH:ubiquinone oxidoreductase subunit A1)
- Ndufa10 (NADH:ubiquinone oxidoreductase subunit A10)
- Ndufa11 (NADH:ubiquinone oxidoreductase subunit A11)
- Ndufa12 (NADH:ubiquinone oxidoreductase subunit A12)
- Ndufa13 (NADH:ubiquinone oxidoreductase subunit A13)
- Ndufa2 (NADH:ubiquinone oxidoreductase subunit A2)
- Ndufa3 (NADH:ubiquinone oxidoreductase subunit A3)
- Ndufa4
- Ndufa5 (NADH:ubiquinone oxidoreductase subunit A5)
- Ndufa6 (NADH:ubiquinone oxidoreductase subunit A6)
- Ndufa7 (NADH:ubiquinone oxidoreductase subunit A7)
- Ndufa8 (NADH:ubiquinone oxidoreductase subunit A8)
- Ndufa9 (NADH:ubiquinone oxidoreductase subunit A9)
- Ndufab1 (NADH:ubiquinone oxidoreductase subunit AB1)
- Ndufaf2 (NADH:ubiquinone oxidoreductase complex assembly factor 2)
- Ndufb1 (NADH:ubiquinone oxidoreductase subunit B1)
- Ndufb10 (NADH:ubiquinone oxidoreductase subunit B10)
- Ndufb11 (NADH:ubiquinone oxidoreductase subunit B11)
- Ndufb11b (NADH:ubiquinone oxidoreductase subunit B11B)
- Ndufb2 (NADH:ubiquinone oxidoreductase subunit B2)
- Ndufb3 (NADH:ubiquinone oxidoreductase subunit B3)
- Ndufb4 (NADH:ubiquinone oxidoreductase subunit B4)
- Ndufb5 (NADH:ubiquinone oxidoreductase subunit B5)
- Ndufb6 (NADH:ubiquinone oxidoreductase subunit B6)
- Ndufb7 (NADH:ubiquinone oxidoreductase subunit B7)
- Ndufb8 (NADH:ubiquinone oxidoreductase subunit B8)
- Ndufb9 (NADH:ubiquinone oxidoreductase subunit B9)
- Ndufc1 (NADH:ubiquinone oxidoreductase subunit C1)
- Ndufc2 (NADH:ubiquinone oxidoreductase subunit C2)
- Ndufs1 (NADH:ubiquinone oxidoreductase core subunit S1)
- Ndufs2 (NADH:ubiquinone oxidoreductase core subunit S2)
- Ndufs3 (NADH:ubiquinone oxidoreductase core subunit S3)
- Ndufs4 (NADH:ubiquinone oxidoreductase core subunit S4)
- Ndufs5 (NADH:ubiquinone oxidoreductase core subunit S5)
- Ndufs6 (NADH:ubiquinone oxidoreductase core subunit S6)
- Ndufs7 (NADH:ubiquinone oxidoreductase core subunit S7)
- Ndufs8 (NADH:ubiquinone oxidoreductase core subunit S8)
- Ndufv1 (NADH:ubiquinone oxidoreductase core subunit V1)
- Ndufv2 (NADH:ubiquinone oxidoreductase core subunit V2)
- Ndufv3 (NADH:ubiquinone oxidoreductase core subunit V3)
- Sdha (succinate dehydrogenase complex, subunit A, flavoprotein (Fp))
- Sdhb (succinate dehydrogenase complex, subunit B, iron sulfur (Ip))
- Sdhc (succinate dehydrogenase complex, subunit C, integral membrane protein)
- Sdhd (succinate dehydrogenase complex, subunit D, integral membrane protein)
- Stmp1 (short transmembrane mitochondrial protein 1)
- Uqcr10 (ubiquinol-cytochrome c reductase, complex III subunit X)
- Uqcr11 (ubiquinol-cytochrome c reductase, complex III subunit XI)
- Uqcrb (ubiquinol-cytochrome c reductase binding protein)
- Uqcrc1 (ubiquinol-cytochrome c reductase core protein 1)
- Uqcrc2 (ubiquinol cytochrome c reductase core protein 2)
- Uqcrfs1 (ubiquinol-cytochrome c reductase, Rieske iron-sulfur polypeptide 1)
- Uqcrh (ubiquinol-cytochrome c reductase hinge protein)
- Uqcrq (ubiquinol-cytochrome c reductase, complex III subunit VII)

Set: GOCC_RESPIRATORY_CHAIN_COMPLEX
respiratory chain complex
Exact source: GO:0098803
